Disease: Intimal proliferation
Species: Homo sapiens
Database: DisGeNET, all sources
UMLS: C0334096
Class: Pathologic Function

Score 0.1 to 0.3 (7):
KLF5 EGR1 ICAM1 MMP7 PCNA PDGFRB PDGFD
